Organism: Homo sapiens
Source: BloodGen3 blood transcription modules
Method: co-expression across 16 blood transcriptome conditions

Genes (169):
MARCHF2, ABCC4, ACOT7, ACP3, ACP5, ADAM10, ADCY4, ADGRE1, AFF1, AK1, ANTXR1, ASPRV1, ATP2B1, B3GNT8, BCL2A1, BRD8, BTF3, C1GALT1C1, C1orf116, C9orf72, CACNA1B, CDC42, CDIPT, CEACAM1, CENPW,
CETP, CHD2, CLK3, CLN3, CLPTM1, CMTM7, CPNE8, CRYBG1, CTDP1, CTTN, CYBRD1, CYP26A1, DAPK2, DDIAS, DDX41, DHRS12, DIP2A, DMAC2L, DOCK5, EFHC2, EPHB1, EPOR, ERF, EVI2B, EXOSC4,
FAM120AOS, FAM234A, FBN2, FBXL20, FCAR, FRA10AC1, FUCA2, GAA, GNG8, GRK6, GSKIP, GSR, H2AC8, HCFC1R1, HECW2, HLA-DPB1, HLX, HMOX1, HNRNPH2, HOXC11, IGF2BP3, IL15, IL1R2, IL6R, IRAK4,
KATNBL1, KBTBD7, KIAA0040, LACTB, LGALSL, LHFPL2, LILRA5, LIMS1, LOC100008589, LOC283547, LOC285074, LOC391045, LOC441019, LOC642299, LOC642342, LOC642361, LOC649864, LOC652675, LOC653610, LOC731878, LRRC28, LSM6, MAFA, MAFF, MAN1A1,
MAP2K4, HS.443534, HS.468177, HS.542428, HS.552957, HS.578214, HS.99472, MAPK14, MS4A3, MSANTD3, MSL3, NCOA1, NLRP12, NME8, OSBPL6, OSGIN1, PAK2, PDCD10, PITPNA, PLAGL1, PLEKHF2, POLR2C, POP7, PPP3CA, PRELID3B, PRRG4, PTPRF, RAB34, RAB6A, RAB6B,
RBM18, RBMS1, RBPMS2, RFESD, RFX2, RFXANK, RNF166, RPGRIP1, RRM2B, SCGB1C1, SERPINA1, SERTAD3, SIGLEC7, SLA, SLC22A15, SLC3A2, SLC6A6, SMG7, SMPDL3A, SPOCD1, SSBP3, STARD10, STRN4, TALDO1, TCP11L2,
TDRD9, TGFA, THEMIS2, TMEM88, TREML3P, TSPAN2, TTL, TUT7, TXNRD2, UBA3, URGCP, VASH1, YWHAE, YWHAG

Module: M16.1
Module aggregate: A33
